KIF12 (Homo sapiens): relations recorded in curated interaction databases

KIF12 interacts with CFTR (IntAct) [PMID 35156780]; CLPX (BioGRID) [PMID 26186194]; FBXO7 (BioGRID) [PMID 27503909]; HNF1A (BIND) [PMID 14988562]; LMNA (BioGRID) [PMID 24623722]; MMADHC (IntAct/BioGRID) [PMID 26186194, 28514442]; MYC (IntAct) [PMID 21150319].